Organism: Mus musculus
Source: Gene Ontology annotations
Aspect: biological process
Evidence codes: IBA biological aspect of ancestor; IEA electronic annotation; IGI genetic interaction; IMP mutant phenotype; ISO sequence orthology; ISS sequence or structural similarity

Genes annotated directly (16):
- Agtr2 (angiotensin II receptor, type 2): involved in, ISO; IEA
- Ahr (aryl-hydrocarbon receptor): involved in, IMP PMID:14644620
- Gcnt1 (glucosaminyl (N-acetyl) transferase 1, core 2): acts upstream of or within, IGI with Gcnt3 PMID:19349303; IGI with Gcnt4 PMID:19349303
- Gcnt3 (glucosaminyl (N-acetyl) transferase 3, mucin type): acts upstream of or within, IGI with Gcnt4 PMID:19349303; IGI with Gcnt1 PMID:19349303
- Gcnt4 (glucosaminyl (N-acetyl) transferase 4, core 2 (beta-1,6-N-acetylglucosaminyltransferase)): acts upstream of or within, IGI with Gcnt3 PMID:19349303; IGI with Gcnt1 PMID:19349303
- Hnf1b (HNF1 homeobox B): acts upstream of or within, IGI with Wnt4 PMID:23362348
- Hs3st3b1 (heparan sulfate (glucosamine) 3-O-sulfotransferase 3B1): acts upstream of or within, IMP PMID:38944161
- Nphp3 (nephronophthisis 3 (adolescent)): acts upstream of or within, IMP PMID:29395339 | involved in, IMP PMID:18371931; IBA; IEA; ISO
- Prkx (protein kinase, X-linked): involved in, ISS; IEA
- Sox4 (SRY (sex determining region Y)-box 4): involved in, IMP PMID:16109771
- Tshz3 (teashirt zinc finger family member 3): acts upstream of or within, IMP PMID:18776146
- Vangl2 (VANGL planar cell polarity 2): acts upstream of or within, IMP PMID:20843830
- Wnt4 (WNT family member 4): acts upstream of or within, IGI with Hnf1b PMID:23362348
- Wnt9b (WNT family member 9B): acts upstream of or within, IMP PMID:16054034
- Wwtr1 (WW domain containing transcription regulator 1): acts upstream of or within, IMP PMID:17636028
- Zmpste24 (zinc metallopeptidase, STE24): acts upstream of or within, IMP PMID:11923874

Further genes annotated to more specific terms (87):
- Smo (smoothened, frizzled class receptor)
- Pkd1 (polycystin 1, transient receptor potential channel interacting)
- Fgf1 (fibroblast growth factor 1)
- Npnt (nephronectin)
- Ctnnb1 (catenin beta 1)
- Myc (Myc proto-oncogene, bHLH transcription factor)
- Ctnnbip1 (catenin beta interacting protein 1)
- Dchs1 (dachsous cadherin related 1)
- Dlg1 (discs large MAGUK scaffold protein 1)
- Hoxa11 (homeobox A11)
- Asxl1 (ASXL transcriptional regulator 1)
- Six2 (sine oculis-related homeobox 2)
- Gli3 (GLI-Kruppel family member GLI3)
- Gpc3 (glypican 3)
- Sall1 (spalt like transcription factor 1)
- Pax2 (paired box 2)
- Wnt6 (WNT family member 6)
- Dspp (dentin sialophosphoprotein)
- Adamts16 (ADAM metallopeptidase with thrombospondin type 1 motif 16)
- Irx3 (Iroquois related homeobox 3)
- Grem1 (gremlin 1, DAN family BMP antagonist)
- Eya1 (EYA transcriptional coactivator and phosphatase 1)
- Fmn1 (formin 1)
- Hs2st1 (heparan sulfate 2-O-sulfotransferase 1)
- Dchs2 (dachsous cadherin related 2)
- Ptch1 (patched 1)
- Commd5 (COMM domain containing 5)
- Pbx1 (pre B cell leukemia homeobox 1)
- Gzf1 (GDNF-inducible zinc finger protein 1)
- Fat4 (FAT atypical cadherin 4)
- Kif26b (kinesin family member 26B)
- Foxj1 (forkhead box J1)
- Mir216b (microRNA 216b)
- Pkd2 (polycystin 2, transient receptor potential cation channel)
- Fgf8 (fibroblast growth factor 8)
- Mir216a (microRNA 216a)
- Cited1 (Cbp/p300-interacting transactivator with Glu/Asp-rich carboxy-terminal domain 1)
- Sox9 (SRY (sex determining region Y)-box 9)
- Pax8 (paired box 8)
- Gata3 (GATA binding protein 3)
- Erbb4 (erb-b2 receptor tyrosine kinase 4)
- Wnk4 (WNK lysine deficient protein kinase 4)
- Smad4 (SMAD family member 4)
- Fgf2 (fibroblast growth factor 2)
- Shh (sonic hedgehog signaling molecule)
- Hey1 (hairy/enhancer-of-split related with YRPW motif 1)
- Pspn (persephin)
- Lama5 (laminin, alpha 5)
- Lrrk2 (leucine-rich repeat kinase 2)
- Lgr4 (leucine-rich repeat-containing G protein-coupled receptor 4)
- Wnt7b (WNT family member 7B)
- Tcf21 (transcription factor 21)
- Gdnf (glial cell line derived neurotrophic factor)
- Nog (noggin)
- Osr1 (odd-skipped related transcription factor 1)
- Agt (angiotensinogen)
- Greb1l (growth regulation by estrogen in breast cancer-like)
- Hes5 (hes family bHLH transcription factor 5)
- Fras1 (Fraser extracellular matrix complex subunit 1)
- Sox8 (SRY (sex determining region Y)-box 8)
- Klhl3 (kelch-like 3)
- Lhx1 (LIM homeobox protein 1)
- Timeless (timeless circadian clock 1)
- Irx2 (Iroquois homeobox 2)
- Hoxd11 (homeobox D11)
- Wnt11 (WNT family member 11)
- Wt1 (WT1 transcription factor)
- Ppp3ca (protein phosphatase 3, catalytic subunit, alpha isoform)
- Lzts2 (leucine zipper, putative tumor suppressor 2)
- Calb1 (calbindin 1)
- Hs3st3a1 (heparan sulfate (glucosamine) 3-O-sulfotransferase 3A1)
- Bmp2 (bone morphogenetic protein 2)
- Wnt1 (WNT family member 1)
- Ilk (integrin linked kinase)
- Ctns (cystinosis, nephropathic)
- Bcl2 (B cell leukemia/lymphoma 2)
- Cd44 (CD44 antigen)
- Tacstd2 (tumor-associated calcium signal transducer 2)
- Hes1 (hes family bHLH transcription factor 1)
- Mir217 (microRNA 217)
- Foxd1 (forkhead box D1)
- Pgf (placental growth factor)
- Six1 (sine oculis-related homeobox 1)
- Tmem59l (transmembrane protein 59-like)
- Bmp4 (bone morphogenetic protein 4)
- Irx1 (Iroquois homeobox 1)
- Fgf10 (fibroblast growth factor 10)

GO term: kidney morphogenesis
Morphogenesis of a kidney. A kidney is an organ that filters the blood and excretes the end products of body metabolism in the form of urine.
Identifier: GO:0060993
Parent terms: is a animal organ morphogenesis; part of kidney development
Child terms with annotated genes: metanephros morphogenesis (26); regulation of kidney size (5); regulation of cell proliferation involved in kidney morphogenesis (1); kidney rudiment formation (3); nephron morphogenesis (83); pronephros morphogenesis (1)
